Megalencephaly-Polydactyly Syndrome
Homo sapiens, Rat Genome Database disease ontology annotations

An autosomal dominant disorder characterized by megalencephaly, ventriculomegaly, postaxial polydactyly, and, notably, neuroblastoma during infancy. Caused by heterozygous mutation in the MYCN gene on chromosome 2p24.

Identifier: DOID:9008200
Synonyms: MPAPA
Parent terms: is a neuroblastoma; is a Postaxial Polydactyly; is a Macrocephaly; is a Ventriculomegaly
Evidence codes: IAGP association of genotype and phenotype

Genes annotated directly (1):
- MYCN (MYCN proto-oncogene, bHLH transcription factor): IAGP from OMIM; IAGP from ClinVar PMID:15821734; IAGP from ClinVar PMID:25741868
